Organism: Homo sapiens
Source: Enrichr library GlyGen Glycosylated Proteins 2022
Set type: proteins carrying a glycan
Resource: https://www.glygen.org/

Genes (9):
APOD, WFDC2, TRAF3IP2, PTGDS, KLK3, CP, PSAP, SERPINE1, AZGP1

Gene set: G72791KH
